phosphatidylinositol-3,4-bisphosphate 4-phosphatase activity
Bos taurus, Gene Ontology annotations

Catalysis of the reaction: 1-phosphatidyl-1D-myo-inositol 3,4-bisphosphate + H2O = 1-phosphatidyl-1D-myo-inositol 3-phosphate + phosphate.

Identifier: GO:0016316
Parent terms: is a phosphatidylinositol phosphate 4-phosphatase activity; is a phosphatidylinositol-3,4-bisphosphate phosphatase activity
Aspect: molecular function
Evidence codes: IEA electronic annotation

Genes annotated directly (2):
- INPP4A (inositol polyphosphate-4-phosphatase type I A): enables, IEA
- INPP4B (inositol polyphosphate-4-phosphatase type II B): enables, IEA
